GO term: gland development
Species: Danio rerio
Database: Gene Ontology annotations
Description: The process whose specific outcome is the progression of a gland over time, from its formation to the mature structure. A gland is an organ specialised for secretion.
Identifier: GO:0048732
Parent terms: is a animal organ development
Child terms with annotated genes: liver development (94); pineal gland development (5); pituitary gland development (15); neurohypophysis development (2); gland morphogenesis (6); adrenal gland development (5); thyroid gland development (14); exocrine pancreas development (36); thymus development (14); parathyroid gland development (1)
Aspect: biological process
Evidence codes: IEA electronic annotation; ISS sequence or structural similarity

Genes annotated directly (3):
- erbb4a (erb-b2 receptor tyrosine kinase 4a): involved in, IEA
- tcf21 (transcription factor 21): involved in, ISS
- lama5 (laminin subunit alpha 5): involved in, IEA

Further genes annotated to more specific terms (165):
abcd1, acvr1l, add3a, aldh8a1, angptl3, ap2m1a, apc, apela, apln, aplnra, aplnrb, arnt2, ascl1a, atp6ap2, bms1, bsx, ccl25a, cdca7a, celf1, chd7, cldn15lb, ctnnb1, cyria, ddx20, ddx46,
dhps, disp1, dld, dmrta2, dnah7, dnmt1, dnmt3bb.2, duox, duoxa, dzip1, e2f7, e2f8, eed, eif3i, epcam, esr2b, ext2, extl3, fads2, fgf3, fgf8a, fgfr1a, fgfr2, fgl1b, fn1a,
foxc1a, foxc1b, furinb, fzd5, gbp1, gli1, glis3, gon4lb, gpr22a, greb1, hand2, hdac1, hdac3, hhex, hnf1ba, hnf1bb, hoxc8a, il7r, ilf2, irf2bp2a, isl1a, isl2a, isl2b, jag1a, jag1b,
jag2a, kdrl, klf6a, lars1b, leg1.1, leg1.2, lhx4, lnx2a, lnx2b, lrp5, man1a2, mapk10, mbtps1, mc2r, mcm2, med12, med24, mpv17, myo1d, ndrg1b, nol9, nos1, notch1a, notch1b, notch2,
nphp4, nr2e3, nr5a2, nup54, nup62l, odad3, onecut3a, oxtra, pes1, pitx3, pkd1a, polr3b, ppdpfa, ppm1kb, ppp1cb, prkcsh, prop1, prox1a, ptf1a, ptger4a, ptgs1, rag2, raraa, rarab, rarga,
rargb, rax, rbm15, rnpc3, sart3, sbds, selenoh, sema3d, septin6, shha, six1b, slc16a2, smc2, smo, snapc2, snapc4, snx7, sox2, spaw, srp54, stat3, supv3l1, suv39h1a, tal1, tbx1,
tbx2b, tbxta, tdgf1, telo2, tnfb, trappc11, trib1, uhrf1, utp25, vegfaa, vps33b, wnt2, wrn, yap1, zfyve9a
